Noma
Homo sapiens, Enrichr library Rare Diseases GeneRIF ARCHS4 Predictions

Set type: genes associated with a disease
Resource: https://www.ncbi.nlm.nih.gov/gene/about-generif

Genes (200):
ABCC1, ABCD1, ABTB2, ACIN1, ACSL1, ACSL4, ACTR2, ACTR3, ADORA2A, AHR, AMPD3, ANO6, APH1A, ARHGAP31, ARHGEF11, ARHGEF2, ATP13A3, B4GALT5, BAX, BCL3, C2, CALR, CCL3L3, CCR5, CCRL2,
CD274, CD40, CD68, CEBPB, CH507-9B2.1, CHMP4B, CLCF1, CMTR1, CTSZ, CXCL3, DENND5A, DHX58, DNM2, DOT1L, DRAM1, DSE, DUSP5, EHD1, EHD4, EIF4G1, ELF4, ELL, EMILIN2, EPOP, ERF,
ETF1, FCGRT, FLII, FNDC3B, FOSL2, FURIN, G0S2, GAA, GANAB, GATAD2A, GK, GNS, GPR84, GRAMD1A, GRN, HDLBP, HELZ2, HEXB, HK2, HNRNPL, ICAM1, IER3, IFIH1, IFNGR2, IGF2R,
IL13RA1, IL15RA, IL1B, IL1RN, IL27, IL6, INF2, INSIG1, IRAK2, ISY1-RAB43, KCNN4, KHNYN, LACTB, LAMP1, LAP3, LASP1, LILRB2, LILRB4, LMNB1, LRRC59, MAFG, MAN2B1, MAPKAPK2, MBD2, MGAT1,
MLEC, MMP19, MOGS, MSC, MYH9, MYO1E, MYO9B, NECTIN2, NEK6, NFKB1, NFKB2, NFKBIE, NIBAN2, NINJ1, NOMO1, NOP9, NUCB1, OASL, OGFR, P4HB, PACSIN2, PALM2AKAP2, PARP10, PDIA3, PFKFB3,
PHRF1, PI4K2B, PIM3, PKM, PLAUR, PLCB3, PLXNB2, PML, PPIF, PSAP, PSMD3, PTGS2, PTPN1, RAB35, RAB5C, RAPGEF1, RELB, RIPK1, RNF19B, RRBP1, SBNO2, SDF4, SEC61A1, SEPTIN9, SERPINB2,
SIGLEC1, SLAMF7, SLC15A3, SLC16A3, SLC2A6, SLC39A14, SLC39A7, SLC43A3, SMG5, SNX9, SOCS3, SOD2, SPHK1, SPSB1, SQOR, SRC, STX11, SUPT6H, SURF4, SZRD1, TAOK2, TAP1, TFE3, TGFBR2, TGOLN2,
TICAM1, TJP2, TLN1, TM9SF3, TMBIM1, TMEM127, TMEM63B, TNFAIP2, TNFRSF1B, TNFSF9, TNIP1, TOM1, TPM4, TRAF1, TRIM25, TRIP10, TRIP12, UNC93B1, UPF1, USP12, VASP, VAV2, WDR1, ZC3H12A, ZDHHC5
